Organism: Homo sapiens
Source: ChEA3 tissue library, fibroblast
Content: genes co-expressed with the factor in samples of this tissue

Co-expressed genes (300):
SCAF1, PPP1R9B, REXO1, WIZ, ABHD17A, RNF40, TMEM259, GNB1, TLE5, FBRS, EVI5L, RABL6, SLC4A2, FZR1, MLLT1, STRN4, AP3D1, CIC, USF2, CDC42BPB, UBTF, AP2A2, TAOK2, MAP7D1, CEP170B,
AP2A1, WDTC1, RAB35, GDI1, SBF1, RAB11FIP3, CLPTM1, PPP6R1, FKBP8, NSMF, ERF, ZNF598, ZNF865, BAG6, PGAP6, SUPT5H, GNB2, GNAI2, PIK3R2, KHSRP, CDK16, GNA11, LRP3, PIP5K1C, HNRNPUL1,
TBC1D10B, PPP1R12C, CLSTN1, PLEKHM2, CALM3, TMEM250, MPRIP, UPF1, PRKCSH, GRINA, CTDNEP1, ATXN7L3, NELFB, PRKACA, GRK2, ADD1, MARK2, RARA, GBF1, AKT1, PPP6R2, AP1B1, PKN1, BCAR1, EPN1,
TGFB1, ZBTB7B, BTBD2, CIZ1, INTS1, MAPKAPK2, GSK3A, DAPK3, GIPC1, SCYL1, DVL1, PHRF1, SCRIB, U2AF2, LONP1, TBKBP1, CARM1, MARK4, MINK1, NCOR2, LMF2, PTMS, KLF16, ZMIZ2, CLCN7,
SLC38A10, ARHGDIA, RNF187, UBXN6, DGKZ, HIRA, LEMD2, SENP3, IRF2BP1, CSNK1G2, KDM5C, DDX54, MGRN1, SF3A1, PRRC2A, FSCN1, MAZ, ZNF282, ARL8A, TNRC18, SKI, HNRNPUL2-BSCL2, CUEDC1, ACTN4, ZBTB4,
PACS1, OTUD5, FBRSL1, ZNF512B, PPDPF, THRA, GNAS, DLG4, TLN1, FOXP4, SLC2A4RG, EXOC7, FBXL19, CDC42EP1, INF2, TSC22D4, NUCB1, RAPGEF1, ABL1, RRBP1, ATN1, ANAPC2, UBA1, TRAF7, CLUH,
FURIN, PPP1R18, FKBP10, TFE3, CHTF8, RAI1, TTYH3, ZNF358, DVL3, ZC3H7B, SYDE1, SORBS3, SMG5, PTPA, YBX1, MICALL1, BCL9L, EIF4G1, MYO9B, ZSWIM8, ZNF205, MOGS, NFE2L1, PLXNB2, AGPAT3,
SH3GLB2, ABR, RAB5C, SUPT6H, CCAR2, ZDHHC8, WDR82, SEC61A1, SNRNP70, MTA1, SEC16A, TMEM240, MGAT1, SRC, REPIN1, ZNF316, ZDHHC18, BAHD1, INPPL1, ANXA6, SF1, KIFC2, LRFN4, DNAJB2, RAB11FIP5,
PI4KA, SELENON, SZRD1, MAST2, MGAT4B, MFN2, DNM2, MEF2D, SART1, PLXNA1, MAP4, GLYR1, EEF2, CLIP2, SYMPK, MAP2K2, TBC1D9B, CHPF2, SIN3B, LAMP1, ZNF653, GAK, ZNF787, SDF4, SLC66A2,
ARHGAP39, RPL28, GTPBP6, CTDP1, USP20, GALNT2, NLGN2, PWWP2B, SSBP4, CSNK1D, GNA12, DAB2IP, GATAD2A, TMEM63B, FOXK2, ZER1, NOMO1, ATAD3A, LRP10, SF3A2, STX5, RUSF1, GPR107, DGCR2, CENPB,
KDELR1, FXR2, UBALD1, KCTD17, MED25, RING1, GTF2F1, HOMER3, CBARP, DLST, PNPLA6, RALY, IRAK1, CDC34, MAN2B2, IP6K1, APH1A, TOM1L2, MED24, ST3GAL4, PRR12, PITPNM1, SCAP, ARHGAP23, SF3B2,
GANAB, ARFGAP1, ZNF646, NACC1, EMILIN1, CNOT3, ATF4, TESK1, STK11, UBN1, AKT1S1, P4HB, MEGF8, RHOBTB2, YKT6, TRIM8, ELK1, RPTOR, KLC2, CNOT12, ABCA2, SBNO2, PIEZO1, CAPN15, NEURL4

Transcription factor: ZNF777 (zinc finger protein 777)
